# ICD10:Q871

Organism: Homo sapiens
Source: DISEASES (Jensen lab), knowledge channel; confidence from 1 to 5

Genes annotated directly (2):
- ERCC8 (ERCC excision repair 8, CSA ubiquitin ligase complex subunit): confidence 5, MedlinePlus | confidence 4, UniProtKB-KW
- ERCC6 (ERCC excision repair 6, chromatin remodeling factor): confidence 5, MedlinePlus | confidence 4, UniProtKB-KW

Genes annotated directly: confidence 5, MedlinePlus (24):
- A2ML1 (alpha-2-macroglobulin like 1)
- AANAT (aralkylamine N-acetyltransferase)
- ANKRD11 (ankyrin repeat domain 11)
- BRAF (B-Raf proto-oncogene, serine/threonine kinase)
- BRD4 (bromodomain containing 4)
- DHCR7 (7-dehydrocholesterol reductase)
- FGD1 (FYVE, RhoGEF and PH domain containing 1)
- HDAC8 (histone deacetylase 8)
- KRAS (KRas proto-oncogene, GTPase)
- LZTR1 (leucine zipper like post translational regulator 1)
- MAP2K1 (mitogen-activated protein kinase kinase 1)
- NIPBL (NIPBL cohesin loading factor)
- NRAS (NRAS proto-oncogene, GTPase)
- OCA2 (OCA2 melanosomal transmembrane protein)
- PTPN11 (protein tyrosine phosphatase non-receptor type 11)
- RAD21 (RAD21 cohesin complex component)
- RAF1 (Raf-1 proto-oncogene, serine/threonine kinase)
- RASA2 (RAS p21 protein activator 2)
- RIT1 (Ras like without CAAX 1)
- RRAS (RAS related)
- SMC1A (structural maintenance of chromosomes 1A)
- SMC3 (structural maintenance of chromosomes 3)
- SOS1 (SOS Ras/Rac guanine nucleotide exchange factor 1)
- SOS2 (SOS Ras/Rho guanine nucleotide exchange factor 2)

Genes annotated directly: confidence 4, UniProtKB-KW (4):
ERCC5 ERCC2 ERCC3 ERCC4
